Organism: Xenopus tropicalis
Source: Gene Ontology annotations
Aspect: molecular function
Evidence codes: IBA biological aspect of ancestor; IEA electronic annotation

Genes annotated directly: enables, IEA (11):
- LOC105947283 (cystatin-like 1)
- csta.3 (cystatin A gene 3)
- ctsf (cathepsin F)
- fetub (fetuin B)
- fetubl
- hrg (histidine rich glycoprotein)
- csta (cystatin A gene 1)
- fetubl.4 (fetuin B like gene 4)
- LOC100496190 (fetuin-B)
- ahsg (alpha-2-HS-glycoprotein)
- cst8 (cystatin-C)

Genes annotated directly: enables, IEA; IBA (8):
cst7, csta.2, LOC105945141, XB5728872, kng1, LOC100498318, XB990108, cstb

Genes annotated directly: enables, IBA (5):
naip XB5905938 cst3 LOC116408737 LOC116406436

Further genes annotated to more specific terms (1):
cast

GO term: cysteine-type endopeptidase inhibitor activity
Binds to and stops, prevents or reduces the activity of a cysteine-type endopeptidase.
Identifier: GO:0004869
Parent terms: is a endopeptidase inhibitor activity
Child terms with annotated genes: calcium-dependent cysteine-type endopeptidase inhibitor activity (1)
